# ppGpp iModulon

Organism: Escherichia coli K-12 MG1655
Source: iModulonDB, dataset modulome
Method: independent component analysis of an RNA expression compendium
Expression variance explained: 1.53%

Member genes:
- satP (b0010): acetate/succinate:H(+) symporter [Function unknown]
- carB (b0033): carbamoyl phosphate synthetase subunit beta [Nucleotide transport and metabolism]
- rapA (b0059): RNA polymerase-binding ATPase and RNAP recycling factor [Transcription]
- speD (b0120): S-adenosylmethionine decarboxylase proenzyme [Nucleotide transport and metabolism]
- speE (b0121): spermidine synthase [Amino acid transport and metabolism]
- gpt (b0238): xanthine-guanine phsophoribosyltransferase [Nucleotide transport and metabolism]
- queA (b0405): tRNA preQ1(34) S-adenosylmethionine ribosyltransferase-isomerase [Nucleotide transport and metabolism]
- thiI (b0423): tRNA uridine 4-sulfurtransferase [Nucleotide transport and metabolism]
- apt (b0469): adenine phosphoribosyltransferase [Nucleotide transport and metabolism]
- gsk (b0477): inosine/guanosine kinase [Nucleotide transport and metabolism]
- borD (b0557): DLP12 prophage; prophage lipoprotein BorD [Function unknown]
- pheP (b0576): phenylalanine:H(+) symporter PheP [Inorganic ion transport and metabolism]
- rlmH (b0636): 23S rRNA m(3)psi1915 methyltransferase [Translation, ribosomal structure and biogenesis]
- rsfS (b0637): ribosomal silencing factor RsfS [Translation, ribosomal structure and biogenesis]
- miaB (b0661): isopentenyl-adenosine A37 tRNA methylthiolase [Translation, ribosomal structure and biogenesis]
- rhlE (b0797): ATP-dependent RNA helicase RhlE [Nucleotide transport and metabolism]
- rlmF (b0807): 23S rRNA m(6)A1618 methyltransferase [Translation, ribosomal structure and biogenesis]
- opgE (b0815): phosphoethanolamine transferase [Function unknown]
- rimO (b0835): ribosomal protein S12 methylthiotransferase RimO [Translation, ribosomal structure and biogenesis]
- rlmC (b0859): 23S rRNA m(5)U747 methyltransferase [Translation, ribosomal structure and biogenesis]
- ycaO (b0905): ribosomal protein S12 methylthiotransferase accessory factor YcaO [Function unknown]
- pyrD (b0945): dihydroorotate dehydrogenase, type 2 [Nucleotide transport and metabolism]
- yccF (b0961): conserved inner membrane protein YccF [Function unknown]
- rlmI (b0967): 23S rRNA m(5)C1962 methyltransferase [Translation, ribosomal structure and biogenesis]
- opgC (b1047): protein required for succinyl modification of osmoregulated periplasmic glucans [Lipid transport and metabolism]
- murJ (b1069): putative lipid II flippase MurJ [Function unknown]
- rluC (b1086): 23S rRNA pseudouridine(955/2504/2580) synthase [Translation, ribosomal structure and biogenesis]
- potB (b1125): spermidine preferential ABC transporter membrane subunit PotB [Inorganic ion transport and metabolism]
- potA (b1126): spermidine preferential ABC transporter ATP binding subunit [Inorganic ion transport and metabolism]
- rluB (b1269): 23S rRNA pseudouridine(2605) synthase [Translation, ribosomal structure and biogenesis]
- pyrF (b1281): orotidine-5'-phosphate decarboxylase [Nucleotide transport and metabolism]
- yciH (b1282): putative translation factor [Translation, ribosomal structure and biogenesis]
- dbpA (b1343): ATP-dependent RNA helicase DbpA [Nucleotide transport and metabolism]
- rlhA (b1435): 23S rRNA 5-hydroxycytidine C2501 synthase [Post-translational modification, protein turnover,and chaperones]
- ortT (b1445): orphan toxin OrtT [Function unknown]
- ansP (b1453): L-asparagine transporter [Amino acid transport and metabolism]
- ydfO (b1549): Qin prophage; protein YdfO [Amino acid transport and metabolism]
- cspF (b1558): Qin prophage; cold shock protein CspF [Transcription]
- rsxA (b1627): SoxR [2Fe-2S] reducing system protein RsxA [Energy production and conversion]
- ydhC (b1660): putative transporter YdhC [Amino acid transport and metabolism]
- ydiY (b1722): acid-inducible putative outer membrane protein YdiY [Cell wall/membrane/envelope biogenesis]
- dgcJ (b1786): putative diguanylate cyclase DgcJ [Signal transduction mechanisms]
- tsaB (b1807): N(6)-L-threonylcarbamoyladenine synthase, TsaB subunit [Post-translational modification, protein turnover,and chaperones]
- mntP (b1821): Mn(2(+)) exporter [Inorganic ion transport and metabolism]
- rsmF (b1835): 16S rRNA m(5)C1407 methyltransferase [Translation, ribosomal structure and biogenesis]
- yecF (b1915): DUF2594 domain-containing protein YecF [Function unknown]
- plaP (b2014): putrescine:H(+) symporter PlaP [Amino acid transport and metabolism]
- yegD (b2069): HSP70 family protein YegD [Post-translational modification, protein turnover,and chaperones]
- yegQ (b2081): putative peptidase YegQ [Post-translational modification, protein turnover,and chaperones]
- dusC (b2140): tRNA-dihydrouridine(16) synthase [Translation, ribosomal structure and biogenesis]
- lysP (b2156): lysine:H(+) symporter [Amino acid transport and metabolism]
- yojI (b2211): ABC transporter family protein/microcin J25 efflux protein [Inorganic ion transport and metabolism]
- yfcJ (b2322): putative transporter YfcJ [Amino acid transport and metabolism]
- fadL (b2344): long-chain fatty acid outer membrane channel/bacteriophage T2 receptor [Cell wall/membrane/envelope biogenesis]
- upp (b2498): uracil phosphoribosyltransferase [Nucleotide transport and metabolism]
- rlmN (b2517): 23S rRNA m(2)A2503 methyltransferase/tRNA m(2)A37 methyltransferase [Translation, ribosomal structure and biogenesis]
- ndk (b2518): nucleoside diphosphate kinase [Nucleotide transport and metabolism]
- suhB (b2533): inositol-phosphate phosphatase [Carbohydrate transport and metabolism]
- yfhL (b2562): putative 4Fe-4S cluster-containing protein YfhL [Energy production and conversion]
- srmB (b2576): ATP-dependent RNA helicase SrmB [Nucleotide transport and metabolism]
- yfiF (b2581): putative methyltransferase [Translation, ribosomal structure and biogenesis]
- queD (b2765): 6-carboxy-5,6,7,8-tetrahydropterin synthase [Nucleotide transport and metabolism]
- rlmG (b3084): 23S rRNA m(2)G1835 methyltransferase [Translation, ribosomal structure and biogenesis]
- secG (b3175): Sec translocon subunit SecG [Intracellular trafficking, secretion, and vesicular transport]
- dusB (b3260): tRNA-dihydrouridine synthase B [Translation, ribosomal structure and biogenesis]
- fis (b3261): DNA-binding transcriptional dual regulator Fis [Transcription]
- tsgA (b3364): putative transporter TsgA [Carbohydrate transport and metabolism]
- yhhQ (b3471): putative queuosine precursor transporter [Intracellular trafficking, secretion, and vesicular transport]
- yhiN (b3492): putative oxidoreductase YhiN [Function unknown]
- yhjV (b3539): putative transporter YhjV [Amino acid transport and metabolism]
- yiaD (b3552): PF13488 family lipoprotein YiaD [Cell wall/membrane/envelope biogenesis]
- trmL (b3606): tRNA (cytidine/uridine-2'-O)-ribose methyltransferase [Translation, ribosomal structure and biogenesis]
- rph (b3643): truncated RNase PH [Translation, ribosomal structure and biogenesis]
- rnpA (b3704): RNase P protein component [Translation, ribosomal structure and biogenesis]
- yidC (b3705): membrane protein insertase YidC [Intracellular trafficking, secretion, and vesicular transport]
- mnmG (b3741): 5-carboxymethylaminomethyluridine-tRNA synthase subunit MnmG [Cell cycle control, cell division, chromosome partitioning]
- yihG (b3862): putative acyltransferase YihG [Lipid transport and metabolism]
- yjdM (b4108): conserved protein YjdM [Inorganic ion transport and metabolism]
- epmA (b4155): EF-P-lysine lysyltransferase [Translation, ribosomal structure and biogenesis]
- yzfA (b4223): putative YjfA
- ygiQ (b4469): radical SAM superfamily protein YgiQ [Energy production and conversion]
- yidD (b4557): membrane protein insertion efficiency factor [Function unknown]

Regulator: ppGpp
Function: Stringent response
Category: Global Stress
Overlap with the known regulon: precision 83%, recall 9%
